GO term: 2',3'-cyclic-nucleotide 3'-phosphodiesterase activity
Species: Xenopus tropicalis
Database: Gene Ontology annotations
Description: Catalysis of the reaction: nucleoside 2',3'-cyclic phosphate + H2O = nucleoside 2'-phosphate.
Identifier: GO:0004113
Synonyms: 2',3'-cyclic nucleotide 3'-phosphodiesterase activity
Parent terms: is a cyclic-nucleotide phosphodiesterase activity
Aspect: molecular function
Evidence codes: IBA biological aspect of ancestor; IEA electronic annotation

Genes annotated directly (1):
- cnp (2',3'-cyclic nucleotide 3' phosphodiesterase): enables, IEA; IBA
